Disease: immunodeficiency 109
Species: Xenopus laevis
Database: Alliance of Genome Resources disease annotations
Description: A primary immunodeficiency disease that is characterized by onset of recurrent sinopulmonary infections in childhood and that has material basis in homozygous mutation in the TNFRSF9 gene on chromosome 1p36.
Identifier: DOID:0061078
Synonyms: IMD109; immunodeficiency-109 with EBV-induced lymphoproliferation; immunodeficiency-109 with Epstein-Barr virus (EBV)-induced lymphoproliferation; immunodeficiency 109 with lymphoproliferation
Parent terms: is a autosomal recessive disease; is a primary immunodeficiency disease
Evidence codes: IEA electronic annotation

Associated genes (2):
- tnfrsf9.L (tumor necrosis factor receptor superfamily member 9 L homeolog): implicated via orthology, IEA based on TNFRSF9 (Hsa)
- tnfrsf9.S (tumor necrosis factor receptor superfamily member 9 S homeolog): implicated via orthology, IEA based on TNFRSF9 (Hsa)
